Organism: Homo sapiens
Source: Gene Ontology annotations
Aspect: biological process
Evidence codes: IBA biological aspect of ancestor; IDA direct assay; IEA electronic annotation; TAS traceable author statement

Genes annotated directly (6):
- SLC43A3 (solute carrier family 43 member 3): involved in, IEA
- SLC29A2 (solute carrier family 29 member 2): involved in, IDA PMID:21795683; IBA
- SLC29A1 (solute carrier family 29 member 1 (Augustine blood group)): involved in, IDA PMID:21795683
- SLC25A5 (solute carrier family 25 member 5): involved in, IEA
- VDAC3 (voltage dependent anion channel 3): involved in, TAS PMID:9781040
- SLC25A4 (solute carrier family 25 member 4): involved in, IEA

GO term: adenine transport
The directed movement of adenine, 6-aminopurine, into, out of or within a cell, or between cells, by means of some agent such as a transporter or pore.
Identifier: GO:0015853
Synonyms: adenine transmembrane transport
Parent terms: is a purine nucleobase transport
